EIF2AK2 (eukaryotic translation initiation factor 2 alpha kinase 2)
Homo sapiens, KEA3, HIPPIE library

Content: binding partners from HIPPIE

Interacting proteins (241):
ACACA, ACTBL2, ADAR, AIM2, ATP6V1F, ATXN2L, BRIX1, CAND1, CASP3, CASP7, CASP8, CCDC124, CCDC6, CCNA2, CDC37, CDC42, CDCA5, CDK1, CDK3, CHMP4B, CHUK, COX15, CUL3, CYP1A1, DBNL,
DCD, DDX18, DDX21, DHX30, DHX58, DHX9, DICER1, DLD, DLST, DNAJC3, EBNA1BP2, EDC4, EEF1G, EFTUD2, EGFR, EIF2A, EIF2AK2, EIF2S1, EIF6, ELAVL1, ELF2, ESR2, EXOSC5, FANCC, FARSA,
FARSB, FAU, GABARAPL2, GFAP, GNL3, GPX7, GTPBP4, H1-0, H1-10, H1-2, H1-3, H1-4, H2AC20, HDGF, HECW2, HNRNPC, HNRNPF, HNRNPH3, HNRNPK, HNRNPL, HNRNPM, HNRNPR, HNRNPU, HNRNPUL1, HPT,
HSP90AA1, HSP90AB1, HSPA5, HSPA8, HSPA9, IFI16, IFRD1, IGF2BP1, IGF2BP2, IGF2BP3, IKBKB, IL7R, ILF2, ILF3, IQCF1, ISG15, JAK1, JUN, KCTD17, KRT90P, LARP7, LGALS3BP, LLPH, LMNA, LYAR,
MACROD1, MAP3K5, MAP3K7, MATR3, MAVS, MCM2, MECP2, MOV10, MYBBP1A, MYL6, NEFH, NFKBIA, NHERF1, NHP2, NLRC4, NLRP1, NLRP3, NOC3L, NOP2, NOP56, NPM1, NTRK1, NUCLEOLIN, PABPC1, PABPC1P2,
PBRM1, PCBP1, PDGFRB, PGAM5, PPP1CA, PPP1CC, PPP2R5A, PRDX1, PRDX3, PRKRA, PRKRIP1, PTEN, PTGES3, PURA, RAC1, RALY, RBM28, RBMX, RPL10, RPL10A, RPL11, RPL12, RPL13, RPL13A, RPL14,
RPL15, RPL17, RPL18, RPL18A, RPL19, RPL21, RPL22, RPL23, RPL23A, RPL24, RPL27, RPL27A, RPL28, RPL29, RPL3, RPL30, RPL31, RPL32, RPL34, RPL35, RPL35A, RPL36, RPL36A, RPL36AL, RPL37,
RPL37A, RPL38, RPL4, RPL5, RPL7, RPL8, RPL9, RPLP0, RPLP1, RPLP2, RPS10, RPS11, RPS12, RPS13, RPS14, RPS15, RPS15A, RPS16, RPS19, RPS2, RPS20, RPS23, RPS24, RPS26, RPS27,
RPS27A, RPS27L, RPS29, RPS3, RPS3A, RPS4X, RPS6, RPS8, RRP1B, RSL1D1, SCARB2, SHROOM3, SRP14, SSB, STAT1, STAT3, STAU1, STAU2, STK4, STRBP, TAB2, TARBP2, TFG, THAP12, TIRAP,
TOLLIP, TOP1, TP53, TRADD, TRAF2, TRAF5, TRAF6, TRIP4, TUBB4B, TYK2, UPF1, VIM, VRK1, XRN2, YBX1, ZNF346
